Organism: Homo sapiens
Source: CellMarker 2.0
Tissue: Placenta
Condition: normal

Marker genes (3):
- CD14 (CD14 molecule): experiment (PMID 32818801)
- CD163 (CD163 molecule): experiment (PMID 32818801)
- CD68 (CD68 molecule): experiment (PMID 32818801)

Cell type: Monocyte-derived macrophage, Placenta
Papers: SARS-CoV2 vertical transmission with adverse effects on the newborn revealed through integrated immunohistochemical, electron microscopy and molecular analyses of Placenta. EBioMedicine 2020 (PMID 32818801)
